Organism: Homo sapiens
Source: Enrichr library Rummagene signatures
Set type: gene sets mined from supplementary tables of open-access papers
Resource: https://rummagene.com/

Labelled up (34):
PRB4, UBE2L5, DNAJB12, PADI1, PRB3, DMRT1, USP24, TMEM39B, REL, KCNK15, PRB2, UBE2L3, CAPN3, POLR3D, RESF1, BIN2, HLA-DQB2, PRH1, MSANTD2, IFT122, HLA-DQB1, FHIP2B, PRH2, IL27RA, S100G,
FAM174B, TRAF2, NUP210, EOGT, STRN4, ZNF444, MAP3K19, ERMAP, PRB1

Set: PMC7843016-pone.0246106.s007.docx-0-TSA Down Met Up
Study: PMC7843016
